Organism: Homo sapiens
Source: Enrichr library PFOCR Pathways 2023
Set type: genes read from a pathway figure of a published paper
Resource: https://pfocr.wikipathways.org/

Genes (13):
- TBK1 (TANK binding kinase 1)
- IFNAR1 (interferon alpha and beta receptor subunit 1)
- NLRP3 (NLR family pyrin domain containing 3)
- CGAS (cyclic GMP-AMP synthase)
- IL10 (interleukin 10)
- IL1R1 (interleukin 1 receptor type 1)
- IRF3 (interferon regulatory factor 3)
- IL16 (interleukin 16)
- AIM2 (absent in melanoma 2)
- CH25H (cholesterol 25-hydroxylase)
- PTGS2 (prostaglandin-endoperoxide synthase 2)
- IL1RN (interleukin 1 receptor antagonist)
- IL1R2 (interleukin 1 receptor type 2)

Gene set: PMC5214938 F1
Study: PMC5214938
